Organism: Homo sapiens
Source: miEAA, miRTarBase mature

microRNAs (76):
- hsa-miR-372-3p
- hsa-miR-6846-5p
- hsa-miR-520d-3p
- hsa-miR-16-1-3p
- hsa-miR-520e-3p
- hsa-miR-608
- hsa-miR-4720-3p
- hsa-miR-4505
- hsa-miR-1237-5p
- hsa-miR-519a-3p
- hsa-miR-4488
- hsa-miR-5787
- hsa-miR-762
- hsa-miR-6752-5p
- hsa-miR-92a-2-5p
- hsa-miR-302b-3p
- hsa-miR-3612
- hsa-miR-6778-5p
- hsa-miR-144-3p
- hsa-miR-6878-5p
- hsa-miR-4693-3p
- hsa-miR-1233-5p
- hsa-miR-124-3p
- hsa-miR-6766-5p
- hsa-miR-373-3p
- hsa-miR-101-3p
- hsa-miR-6842-5p
- hsa-miR-548as-3p
- hsa-miR-6885-5p
- hsa-miR-328-5p
- hsa-miR-7110-5p
- hsa-miR-6731-5p
- hsa-miR-335-5p
- hsa-miR-4428
- hsa-miR-1910-3p
- hsa-miR-4257
- hsa-miR-582-5p
- hsa-miR-520a-3p
- hsa-miR-637
- hsa-miR-16-5p
- hsa-miR-5001-5p
- hsa-miR-1827
- hsa-miR-7109-5p
- hsa-miR-302a-3p
- hsa-miR-5192
- hsa-miR-650
- hsa-miR-519b-3p
- hsa-miR-2467-3p
- hsa-miR-6756-5p
- hsa-miR-6134
- hsa-miR-519c-3p
- hsa-miR-8085
- hsa-miR-6511a-5p
- hsa-miR-30c-2-3p
- hsa-miR-4447
- hsa-miR-520b-3p
- hsa-miR-6788-5p
- hsa-miR-302d-3p
- hsa-miR-520f-3p
- hsa-miR-4804-3p
- hsa-miR-6848-5p
- hsa-miR-302e
- hsa-miR-4472
- hsa-miR-6887-5p
- hsa-miR-4498
- hsa-miR-4651
- hsa-miR-4443
- hsa-miR-302c-3p
- hsa-miR-185-3p
- hsa-miR-583
- hsa-miR-6795-5p
- hsa-miR-520c-3p
- hsa-miR-30c-1-3p
- hsa-miR-4492
- hsa-miR-4697-5p
- hsa-miR-4731-5p

microRNA set: TFAP4
